Compounds and their targets, DrugCentral
Organism: Anopheles gambiae

acetazolamide: Carbonic anhydrase (Q5TU56; pKi 7.56; enzyme)
brinzolamide: Carbonic anhydrase (Q5TU56; pKi 7.5; enzyme)
celecoxib: Carbonic anhydrase (Q5TU56; pKi 6.76; enzyme)
dichlorphenamide: Carbonic anhydrase (Q5TU56; pKi 6.2; enzyme)
dorzolamide: Carbonic anhydrase (Q5TU56; pKi 6.56; enzyme)
ethoxzolamide: Carbonic anhydrase (Q5TU56; pKi 6.73; enzyme)
hydrochlorothiazide: Carbonic anhydrase (Q5TU56; pKi 7.5; enzyme)
mafenide: Carbonic anhydrase (Q5TU56; pKi 4.87; enzyme)
methazolamide: Carbonic anhydrase (Q5TU56; pKi 6.74; enzyme)
sulfanilamide: Carbonic anhydrase (Q5TU56; pKi 6.06; enzyme)
sulpiride: Carbonic anhydrase (Q5TU56; pKi 7.53; enzyme)
sultiame: Carbonic anhydrase (Q5TU56; pKi 6.58; enzyme)
valdecoxib: Carbonic anhydrase (Q5TU56; pKi 6.79; enzyme)
zonisamide: Carbonic anhydrase (Q5TU56; pKi 6.58; enzyme)
